RBPJ (recombination signal binding protein for immunoglobulin kappa J region) (part 4 of 4)
Homo sapiens, TFLink, small- and large-scale evidence

Targets, continued:
SLC24A1 SLC24A4 SLC25A1 SLC25A10 SLC25A11 SLC25A12 SLC25A13 SLC25A14 SLC25A15 SLC25A16 SLC25A17 SLC25A19 SLC25A20 SLC25A21 SLC25A22 SLC25A23 SLC25A24 SLC25A25 SLC25A26 SLC25A27 SLC25A28 SLC25A29 SLC25A3 SLC25A30 SLC25A32
SLC25A33 SLC25A34 SLC25A35 SLC25A36 SLC25A37 SLC25A38 SLC25A39 SLC25A4 SLC25A40 SLC25A42 SLC25A43 SLC25A44 SLC25A45 SLC25A46 SLC25A48 SLC25A5 SLC25A51 SLC25A53 SLC25A6 SLC26A11 SLC26A2 SLC26A4 SLC26A6 SLC26A7 SLC26A9
SLC27A1 SLC27A2 SLC27A3 SLC27A4 SLC27A5 SLC27A6 SLC29A1 SLC29A2 SLC29A3 SLC2A1 SLC2A11 SLC2A13 SLC2A2 SLC2A3 SLC2A4 SLC2A4RG SLC2A5 SLC2A6 SLC2A8 SLC2A9 SLC30A1 SLC30A2 SLC30A5 SLC30A6 SLC30A7
SLC30A8 SLC30A9 SLC31A1 SLC31A2 SLC32A1 SLC33A1 SLC33A2 SLC34A1 SLC34A2 SLC35A1 SLC35A2 SLC35A3 SLC35A4 SLC35A5 SLC35B1 SLC35B2 SLC35B3 SLC35B4 SLC35C1 SLC35D1 SLC35D3 SLC35D4 SLC35E1 SLC35E2A SLC35E2B
SLC35E3 SLC35E4 SLC35F2 SLC35F3 SLC35F5 SLC35F6 SLC35G1 SLC35G2 SLC35H1 SLC36A1 SLC36A3 SLC36A4 SLC37A1 SLC37A2 SLC37A3 SLC38A1 SLC38A10 SLC38A12 SLC38A2 SLC38A4 SLC38A6 SLC38A7 SLC38A9 SLC39A1 SLC39A10
SLC39A11 SLC39A13 SLC39A14 SLC39A3 SLC39A4 SLC39A5 SLC39A6 SLC39A7 SLC39A8 SLC39A9 SLC3A2 SLC40A1 SLC41A1 SLC41A2 SLC41A3 SLC43A1 SLC43A2 SLC43A3 SLC44A1 SLC44A2 SLC44A3 SLC45A2 SLC45A3 SLC45A4 SLC46A3
SLC47A1 SLC48A1 SLC49A3 SLC49A4 SLC4A11 SLC4A1AP SLC4A2 SLC4A3 SLC4A4 SLC4A5 SLC4A7 SLC4A8 SLC50A1 SLC51A SLC52A2 SLC52A3 SLC5A1 SLC5A10 SLC5A11 SLC5A2 SLC5A3 SLC5A6 SLC60A1 SLC60A2 SLC61A1
SLC66A1 SLC66A1LP SLC66A2 SLC66A3 SLC67A1 SLC67A2 SLC68A1 SLC6A1 SLC6A11 SLC6A12 SLC6A14 SLC6A15 SLC6A16 SLC6A6 SLC6A7 SLC6A8 SLC71A1 SLC71A2 SLC71A3P SLC75A1 SLC7A1 SLC7A10 SLC7A11 SLC7A2 SLC7A5
SLC7A6 SLC7A6OS SLC7A7 SLC7A8 SLC7A9 SLC8A1 SLC8A2 SLC8B1 SLC9A1 SLC9A2 SLC9A4 SLC9A5 SLC9A6 SLC9A7 SLC9A8 SLC9A9 SLC9B1 SLC9B2 SLC9C2 SLC9D1 SLCO2A1 SLCO2B1 SLCO3A1 SLCO4A1 SLCO4C1
SLCO5A1 SLF1 SLF2 SLFN11 SLFN12 SLFN12L SLFN13 SLFN5 SLIRP SLIRP-OT1 SLIT2 SLIT3 SLITRK5 SLK SLMAP SLPI SLTM SLU7 SLURP1 SLX4 SLX4IP SLX9 SMAD1 SMAD2 SMAD3
SMAD4 SMAD5 SMAD6 SMAD7 SMAGP SMAP1 SMAP2 SMARCA1 SMARCA2 SMARCA4 SMARCA5 SMARCAD1 SMARCAL1 SMARCB1 SMARCC1 SMARCC2 SMARCD1 SMARCD2 SMARCD3 SMARCE1 SMC1A SMC1B SMC2 SMC3 SMC4
SMC5 SMC6 SMCHD1 SMCO4 SMCR8 SMDT1 SMG1 SMG5 SMG6 SMG7 SMG8 SMG9 SMIM1 SMIM10L2A SMIM10L2B SMIM12 SMIM13 SMIM14 SMIM15 SMIM19 SMIM20 SMIM26 SMIM29 SMIM3 SMIM30
SMIM35 SMIM5 SMIM7 SMIM8 SMKR1 SMLR1 SMN1 SMNDC1 SMO SMOC1 SMOX SMPD1 SMPD2 SMPD3 SMPD4 SMPDL3A SMPDL3B SMR3B SMS SMTN SMTNL2 SMU1 SMUG1 SMURF1 SMURF2
SMYD1 SMYD2 SMYD3 SMYD4 SMYD5 SNAI1 SNAI2 SNAI3 SNAP23 SNAP29 SNAP47 SNAP91 SNAPC1 SNAPC2 SNAPC3 SNAPC4 SNAPC5 SNAPIN SNCA SNCB SND1 SNED1 SNF8 SNIP1 SNN
SNORC SNPH SNRK SNRNP200 SNRNP25 SNRNP27 SNRNP35 SNRNP40 SNRNP48 SNRNP70 SNRPA SNRPA1 SNRPB SNRPB2 SNRPC SNRPD1 SNRPD2 SNRPD3 SNRPE SNRPF SNRPG SNRPN SNTA1 SNTB1 SNTB2
SNTG1 SNU13 SNUPN SNURF SNW1 SNX1 SNX10 SNX11 SNX12 SNX13 SNX14 SNX15 SNX16 SNX17 SNX18 SNX19 SNX2 SNX20 SNX21 SNX22 SNX24 SNX25 SNX27 SNX29 SNX3
SNX30 SNX31 SNX32 SNX33 SNX4 SNX5 SNX6 SNX7 SNX8 SNX9 SOAT1 SOAT2 SOBP SOCS1 SOCS2 SOCS3 SOCS4 SOCS5 SOCS6 SOCS7 SOD1 SOD2 SOHLH2 SON SORBS1
SORBS2 SORBS3 SORCS1 SORD SORL1 SORT1 SOS1 SOS2 SOWAHB SOWAHC SOWAHD SOX11 SOX12 SOX13 SOX2 SOX21 SOX5 SOX6 SOX7 SOX8 SOX9 SP1 SP100 SP110 SP140
SP2 SP3 SP4 SP5 SP6 SPA17 SPAAR SPACA1 SPACA5 SPACA6 SPACA7 SPACA9 SPAG1 SPAG16 SPAG4 SPAG5 SPAG7 SPAG8 SPAG9 SPANXB1 SPARC SPARCL1 SPART SPAST SPATA1
SPATA12 SPATA13 SPATA17 SPATA2 SPATA20 SPATA22 SPATA24 SPATA2L SPATA31G1 SPATA32 SPATA33 SPATA4 SPATA45 SPATA6 SPATA6L SPATA7 SPATC1 SPATC1L SPATS1 SPATS2 SPATS2L SPC24 SPC25 SPCS1 SPCS2
SPCS3 SPDEF SPDL1 SPDYA SPECC1 SPECC1L SPEF1 SPEF2 SPEG SPEN SPG11 SPG21 SPG7 SPHK1 SPHK2 SPHKAP SPI1 SPIB SPICE1 SPIDR SPIN1 SPIN2A SPIN2B SPIN3 SPIN4
SPINK2 SPINK5 SPINK9 SPINT2 SPIRE1 SPIRE2 SPMIP1 SPMIP4 SPMIP8 SPMIP9 SPN SPNS1 SPNS2 SPNS3 SPO11 SPOCD1 SPOCK1 SPOCK2 SPOCK3 SPON1 SPON2 SPOP SPOPL SPOUT1 SPPL2A
SPPL2B SPPL3 SPR SPRED1 SPRED2 SPRED3 SPRING SPRTN SPRY1 SPRY2 SPRY4 SPRYD3 SPRYD4 SPRYD7 SPSB1 SPSB2 SPSB3 SPSB4 SPTA1 SPTAN1 SPTB SPTBN1 SPTBN4 SPTLC1 SPTLC2
SPTLC3 SPTY2D1 SPX SQLE SQOR SQSTM1 SRA1 SRARP SRBD1 SRC SRCAP SRCIN1 SRD5A1 SRD5A3 SREBF1 SREBF2 SREK1 SREK1IP1 SRF SRFBP1 SRGAP1 SRGAP2 SRGAP2B SRGAP2C SRGAP3
SRGN SRI SRM SRP14 SRP19 SRP54 SRP68 SRP72 SRP9 SRPK1 SRPK2 SRPK3 SRPRA SRPRB SRR SRRD SRRM1 SRRM2 SRRM3 SRRM5 SRRT SRSF1 SRSF10 SRSF11 SRSF2
SRSF3 SRSF4 SRSF5 SRSF6 SRSF7 SRSF8 SRSF9 SRXN1 SS18 SS18L1 SS18L2 SSB SSBP1 SSBP2 SSBP3 SSBP4 SSC4D SSH1 SSH2 SSH3 SSNA1 SSR1 SSR2 SSR3 SSR4
SSRP1 SSTR2 SSTR5 SSU72 SSUH2 SSX2IP ST13 ST18 ST20 ST3GAL1 ST3GAL2 ST3GAL3 ST3GAL4 ST3GAL5 ST3GAL6 ST6GAL1 ST6GAL2 ST6GALNAC2 ST6GALNAC4 ST6GALNAC6 ST7 ST7L ST8SIA1 ST8SIA4 ST8SIA5
ST8SIA6 STAC STAG1 STAG2 STAG3 STAM STAM2 STAMBP STAMBPL1 STAP1 STAP2 STARD10 STARD13 STARD3 STARD3NL STARD4 STARD5 STARD6 STARD7 STARD8 STARD9 STAT1 STAT2 STAT3 STAT4
STAT5A STAT5B STAT6 STAU1 STAU2 STC2 STEAP1 STEAP1B STEAP2 STEAP3 STEAP4 STEEP1 STIL STIM1 STIM2 STIMATE STING1 STIP1 STK10 STK11 STK11IP STK16 STK17A STK17B STK24
STK25 STK26 STK3 STK32A STK32B STK32C STK33 STK35 STK36 STK38 STK38L STK4 STK40 STKLD1 STMN1 STMN3 STMP1 STN1 STOM STOML1 STOML2 STON1 STON2 STOX1 STOX2
STPG1 STPG2 STRA6 STRADA STRADB STRAP STRBP STRIP1 STRIP2 STRN STRN3 STRN4 STS STT3A STT3B STUB1 STUM STX10 STX11 STX12 STX16 STX16-NPEPL1 STX17 STX18 STX1A
STX1B STX2 STX3 STX4 STX5 STX6 STX7 STX8 STXBP1 STXBP2 STXBP3 STXBP4 STXBP5 STXBP5L STXBP6 STYK1 STYX STYXL1 SUB1 SUCLA2 SUCLG1 SUCLG2 SUCNR1 SUCO SUDS3
SUFU SUGCT SUGP1 SUGP2 SUGT1 SULF1 SULF2 SULT1A1 SULT1A2 SULT1C4 SULT2B1 SULT6B1 SUMF1 SUMF2 SUMO1 SUMO2 SUMO3 SUN1 SUN2 SUN3 SUOX SUPT16H SUPT20H SUPT3H SUPT4H1
SUPT5H SUPT6H SUPT7L SUPV3L1 SURF1 SURF2 SURF4 SURF6 SUSD1 SUSD3 SUSD4 SUSD5 SUSD6 SUV39H1 SUV39H2 SUZ12 SV2C SVBP SVIL SVIP SVOP SVOPL SWAP70 SWI5 SWSAP1
SWT1 SYAP1 SYBU SYCE1 SYCE2 SYCE3 SYCP2 SYDE1 SYDE2 SYF2 SYK SYMPK SYN1 SYN2 SYN3 SYNCRIP SYNE1 SYNE2 SYNE3 SYNE4 SYNGAP1 SYNGR2 SYNGR4 SYNJ1 SYNJ2
SYNJ2BP SYNJ2BP-COX16 SYNM SYNPO SYNPO2 SYNRG SYP SYPL1 SYPL2 SYS1 SYS1-DBNDD2 SYT1 SYT11 SYT12 SYT14 SYT16 SYT17 SYT4 SYT5 SYT6 SYT7 SYT8 SYTL1 SYTL2 SYTL3
SYTL4 SYVN1 SZRD1 SZT2 TAB1 TAB2 TAB3 TAC1 TACC1 TACC2 TACC3 TACO1 TACR1 TACR2 TACSTD2 TADA1 TADA2B TADA3 TAF1 TAF10 TAF11 TAF12 TAF13 TAF15 TAF1A
TAF1B TAF1C TAF1D TAF1L TAF2 TAF3 TAF4 TAF4B TAF5 TAF5L TAF6 TAF6L TAF7 TAF7L TAF8 TAF9 TAF9B TAFA2 TAFA4 TAFA5 TAFAZZIN TAGAP TAGLN2 TAGLN3 TAL1
TAMALIN TAMM41 TANC1 TANGO2 TANGO6 TANK TAOK1 TAOK2 TAOK3 TAP1 TAP2 TAPBP TAPBPL TAPT1 TARBP1 TARBP2 TARDBP TARM1 TARS1 TARS2 TARS3 TAS1R1 TAS1R3 TAS2R14 TAS2R38
TASL TASOR TASOR2 TASP1 TATDN1 TATDN2 TATDN3 TAX1BP1 TAX1BP3 TBC1D1 TBC1D10A TBC1D10B TBC1D10C TBC1D12 TBC1D13 TBC1D14 TBC1D15 TBC1D16 TBC1D17 TBC1D19 TBC1D2 TBC1D20 TBC1D22A TBC1D22B TBC1D23
TBC1D24 TBC1D25 TBC1D28 TBC1D2B TBC1D30 TBC1D31 TBC1D32 TBC1D4 TBC1D5 TBC1D7 TBC1D8 TBC1D8B TBC1D9 TBC1D9B TBCA TBCB TBCC TBCCD1 TBCD TBCE TBCEL TBCK TBK1 TBKBP1 TBL1X
TBL1XR1 TBL2 TBL3 TBP TBPL1 TBR1 TBX10 TBX18 TBX2 TBX20 TBX21 TBX3 TBX6 TBXA2R TBXAS1 TBXT TC2N TCAF1 TCAF2C TCAIM TCAP TCEA1 TCEA2 TCEAL7 TCEAL8
TCEANC TCEANC2 TCERG1 TCF12 TCF15 TCF19 TCF24 TCF25 TCF3 TCF4 TCF7 TCF7L1 TCF7L2 TCFL5 TCHP TCIM TCIRG1 TCN2 TCOF1 TCP1 TCP11L1 TCP11L2 TCTA TCTN1 TCTN2
TCTN3 TDG TDP1 TDP2 TDRD10 TDRD12 TDRD15 TDRD3 TDRD5 TDRD7 TDRKH TDRP TEAD1 TEAD2 TEAD3 TEAD4 TEC TECPR1 TECPR2 TECR TEDC1 TEDC2 TEF TEFM TEKT2
TEKT3 TEKTL1 TELO2 TEN1 TENM2 TENM3 TENM4 TENT2 TENT4A TENT4B TENT5A TENT5B TENT5C TENT5D TEP1 TEPSIN TERF1 TERF2 TERF2IP TES TESC TESK1 TESK2 TESMIN TESPA1
TET2 TET3 TEX10 TEX14 TEX19 TEX2 TEX22 TEX261 TEX264 TEX29 TEX30 TEX38 TEX9 TF TFAM TFAP2A TFAP2C TFAP2E TFAP4 TFB1M TFB2M TFCP2 TFDP1 TFDP2 TFE3
TFEB TFF1 TFF2 TFF3 TFG TFIP11 TFPI2 TFPT TFR2 TFRC TG TGDS TGFA TGFB1 TGFB1I1 TGFB2 TGFB3 TGFBI TGFBR1 TGFBR2 TGFBR3 TGFBR3L TGFBRAP1 TGIF1 TGIF2
TGIF2-RAB5IF TGM2 TGM5 TGOLN2 TGS1 THADA THAP1 THAP10 THAP11 THAP12 THAP2 THAP3 THAP4 THAP5 THAP6 THAP7 THAP8 THAP9 THBS1 THBS2 THBS3 THBS4 THEM4 THEM6 THEMIS
THEMIS2 THG1L THNSL1 THOC1 THOC2 THOC3 THOC5 THOC6 THOC7 THOP1 THPO THRA THRAP3 THRB THSD1 THSD4 THSD7A THSD8 THTPA THUMPD1 THUMPD2 THUMPD3 THYN1 TIA1 TIAL1
TIAM1 TIAM2 TICAM1 TICAM2 TICRR TIE1 TIFA TIGAR TIGD1 TIGD2 TIGD3 TIGD4 TIGD5 TIGD6 TIGD7 TIGIT TIMCC TIMELESS TIMM10 TIMM10B TIMM13 TIMM17A TIMM17B TIMM21 TIMM22
TIMM23 TIMM23B TIMM29 TIMM44 TIMM50 TIMM8A TIMM8B TIMM9 TIMMDC1 TIMP1 TIMP2 TIMP3 TIMP4 TINAGL1 TINCR TINF2 TIPARP TIPE1 TIPE2 TIPIN TIPRL TJAP1 TJP1 TJP2 TJP3
TK1 TK2 TKFC TKT TLCD1 TLCD2 TLCD3A TLCD3B TLCD4 TLCD4-RWDD3 TLCD5 TLDC2 TLE1 TLE2 TLE3 TLE4 TLE5 TLE6 TLK1 TLK2 TLL1 TLL2 TLN1 TLN2 TLNRD1
TLR1 TLR10 TLR3 TLR4 TLR5 TLR6 TLR7 TLR9 TLX3 TM2D1 TM2D2 TM2D3 TM4SF1 TM4SF19 TM4SF4 TM4SF5 TM7SF2 TM7SF3 TM9SF1 TM9SF2 TM9SF3 TM9SF4 TMA16 TMA7 TMBIM1
TMBIM4 TMBIM6 TMC1 TMC3 TMC4 TMC5 TMC6 TMC7 TMC8 TMCC1 TMCC2 TMCC3 TMCO1 TMCO2 TMCO4 TMCO6 TMED1 TMED10 TMED2 TMED3 TMED4 TMED5 TMED7 TMED8 TMED9
TMEFF1 TMEM100 TMEM101 TMEM102 TMEM105 TMEM106A TMEM106B TMEM106C TMEM107 TMEM108 TMEM109 TMEM11 TMEM114 TMEM115 TMEM116 TMEM117 TMEM120A TMEM120B TMEM121 TMEM121B TMEM123 TMEM125 TMEM126A TMEM126B TMEM127
TMEM128 TMEM129 TMEM130 TMEM131 TMEM131L TMEM132A TMEM134 TMEM135 TMEM138 TMEM139 TMEM140 TMEM141 TMEM143 TMEM144 TMEM147 TMEM14A TMEM14B TMEM14C TMEM150A TMEM150B TMEM150C TMEM154 TMEM156 TMEM160 TMEM161A
TMEM161B TMEM164 TMEM165 TMEM167A TMEM167B TMEM168 TMEM169 TMEM170A TMEM170B TMEM175 TMEM177 TMEM178A TMEM178B TMEM179 TMEM179B TMEM18 TMEM182 TMEM183A TMEM184A TMEM184C TMEM185A TMEM185B TMEM186 TMEM187 TMEM190
TMEM191B TMEM192 TMEM198 TMEM200A TMEM200B TMEM200C TMEM201 TMEM203 TMEM205 TMEM208 TMEM209 TMEM212 TMEM214 TMEM215 TMEM216 TMEM217 TMEM218 TMEM219 TMEM220 TMEM222 TMEM223 TMEM229A TMEM229B TMEM230 TMEM231
TMEM232 TMEM234 TMEM235 TMEM237 TMEM238 TMEM242 TMEM243 TMEM245 TMEM248 TMEM25 TMEM250 TMEM254 TMEM255A TMEM255B TMEM256 TMEM256-PLSCR3 TMEM258 TMEM259 TMEM260 TMEM263 TMEM266 TMEM267 TMEM268 TMEM271 TMEM272
TMEM33 TMEM35B TMEM37 TMEM38A TMEM38B TMEM39A TMEM39B TMEM40 TMEM41A TMEM41B TMEM42 TMEM43 TMEM44 TMEM45A TMEM47 TMEM50A TMEM50B TMEM51 TMEM52 TMEM52B TMEM53 TMEM59 TMEM59L TMEM60 TMEM62
TMEM63A TMEM63B TMEM63C TMEM64 TMEM65 TMEM67 TMEM68 TMEM69 TMEM70 TMEM71 TMEM72 TMEM74B TMEM79 TMEM80 TMEM82 TMEM86A TMEM87A TMEM87B TMEM8B TMEM9 TMEM91 TMEM92 TMEM94 TMEM97 TMEM98
TMEM9B TMF1 TMLHE TMOD1 TMOD2 TMOD3 TMPO TMPPE TMPRSS12 TMPRSS13 TMPRSS2 TMPRSS3 TMPRSS5 TMPRSS6 TMPRSS7 TMSB10 TMSB15A TMSB15B TMSB4X TMT1A TMT1B TMTC1 TMTC2 TMTC3 TMTC4
TMUB1 TMUB2 TMX1 TMX2 TMX3 TMX4 TNC TNFAIP1 TNFAIP2 TNFAIP3 TNFAIP6 TNFAIP8 TNFRSF10A TNFRSF10B TNFRSF10C TNFRSF10D TNFRSF11A TNFRSF11B TNFRSF13B TNFRSF14 TNFRSF17 TNFRSF19 TNFRSF1A TNFRSF1B TNFRSF21
TNFRSF4 TNFRSF8 TNFSF10 TNFSF12 TNFSF13 TNFSF13B TNFSF14 TNFSF4 TNFSF9 TNIK TNIP1 TNIP2 TNIP3 TNK1 TNK2 TNKS TNKS2 TNNC1 TNNC2 TNNI1 TNNI2 TNNI3K TNNT1 TNNT2 TNNT3
TNPO1 TNPO2 TNPO3 TNRC18 TNRC6A TNRC6B TNRC6C TNS1 TNS2 TNS3 TNXB TOB1 TOB2 TOE1 TOGARAM1 TOGARAM2 TOLLIP TOM1 TOM1L1 TOM1L2 TOMM20 TOMM20L TOMM22 TOMM34 TOMM40
TOMM40L TOMM5 TOMM6 TOMM7 TOMM70 TONSL TOP1 TOP1MT TOP2A TOP2B TOP3A TOP3B TOP6BL TOPAZ1 TOPBP1 TOPORS TOR1A TOR1AIP1 TOR1AIP2 TOR1B TOR2A TOR3A TOR4A TOX TOX2
TOX3 TOX4 TP53 TP53AIP1 TP53BP1 TP53BP2 TP53I11 TP53I13 TP53I3 TP53INP1 TP53INP2 TP53RK TP53TG5 TPBG TPBGL TPCN1 TPCN2 TPD52 TPD52L1 TPD52L2 TPD52L3 TPGS1 TPGS2 TPH2 TPI1
TPK1 TPM1 TPM2 TPM3 TPM4 TPMT TPO TPP1 TPP2 TPPP TPPP3 TPR TPRA1 TPRG1L TPRKB TPRN TPST1 TPST2 TPT1 TPX2 TRA2A TRA2B TRABD TRABD2A TRABD2B
TRADD TRAF1 TRAF2 TRAF3 TRAF3IP2 TRAF3IP3 TRAF4 TRAF6 TRAF7 TRAFD1 TRAIP TRAJ10 TRAJ11 TRAJ12 TRAJ14 TRAJ16 TRAJ17 TRAJ18 TRAJ19 TRAJ20 TRAJ21 TRAJ27 TRAJ28 TRAJ30 TRAJ31
TRAJ32 TRAJ33 TRAJ34 TRAJ35 TRAJ36 TRAJ41 TRAJ42 TRAJ43 TRAJ45 TRAJ46 TRAJ47 TRAJ48 TRAJ49 TRAJ50 TRAJ52 TRAJ59 TRAJ6 TRAJ7 TRAJ9 TRAK1 TRAK2 TRAM1 TRAM1L1 TRAM2 TRANK1
TRAP1 TRAPPC1 TRAPPC10 TRAPPC11 TRAPPC12 TRAPPC13 TRAPPC14 TRAPPC2 TRAPPC2B TRAPPC2L TRAPPC3 TRAPPC4 TRAPPC5 TRAPPC6A TRAPPC6B TRAPPC8 TRAPPC9 TRAT1 TRAV14DV4 TRAV2 TRAV20 TRAV26-1 TRAV4 TRAV5 TRAV8-3
TRBC2 TRBJ2-1 TRBJ2-2 TRBJ2-2P TRBJ2-3 TRBJ2-4 TRBJ2-5 TRBJ2-6 TRBJ2-7 TRBV27 TRBV3-1 TRBV30 TRBV5-6 TRBV6-6 TRBV7-2 TRBV7-4 TRBV7-9 TRDJ1 TRDJ3 TRDMT1 TRDV2 TREM1 TREML2 TREML4 TRERF1
TREX1 TREX2 TRGV1 TRGV2 TRGV9 TRHDE TRIAP1 TRIB1 TRIB2 TRIB3 TRIL TRIM11 TRIM13 TRIM14 TRIM15 TRIM16 TRIM16L TRIM2 TRIM21 TRIM22 TRIM23 TRIM24 TRIM25 TRIM26 TRIM27
TRIM28 TRIM29 TRIM3 TRIM32 TRIM33 TRIM34 TRIM35 TRIM36 TRIM37 TRIM38 TRIM39 TRIM4 TRIM40 TRIM41 TRIM44 TRIM45 TRIM46 TRIM47 TRIM5 TRIM50 TRIM52 TRIM56 TRIM59 TRIM62 TRIM65
TRIM66 TRIM67 TRIM68 TRIM69 TRIM7 TRIM71 TRIM74 TRIM8 TRIM9 TRIO TRIOBP TRIP10 TRIP11 TRIP12 TRIP13 TRIP4 TRIP6 TRIQK TRIR TRIT1 TRMO TRMT1 TRMT10A TRMT10C TRMT11
TRMT112 TRMT13 TRMT1L TRMT2A TRMT2B TRMT44 TRMT5 TRMT6 TRMT61A TRMT61B TRMT9B TRMU TRNAU1AP TRNP1 TRNT1 TRO TROAP TRPA1 TRPC1 TRPC3 TRPC4AP TRPM2 TRPM3 TRPM4 TRPM6
TRPM7 TRPS1 TRPT1 TRPV2 TRPV3 TRPV4 TRPV6 TRUB1 TRUB2 TSACC TSC1 TSC2 TSC22D1 TSC22D2 TSC22D3 TSC22D4 TSEN15 TSEN2 TSEN34 TSEN54 TSFM TSG101 TSGA10 TSHR TSHZ1
TSHZ3 TSKU TSLIG1 TSLIG2 TSLIG3A TSLIG3B TSLIG3C TSLP TSN TSNARE1 TSNAX TSNAX-DISC1 TSNAXIP1 TSPAN1 TSPAN10 TSPAN12 TSPAN13 TSPAN14 TSPAN15 TSPAN16 TSPAN17 TSPAN18 TSPAN19 TSPAN3 TSPAN31
TSPAN33 TSPAN4 TSPAN5 TSPAN7 TSPAN9 TSPO TSPOAP1 TSPYL1 TSPYL2 TSPYL4 TSPYL5 TSR1 TSR2 TSR3 TSSC4 TSSK3 TSSK6 TST TSTD1 TSTD2 TSTD3P TTBK1 TTBK2 TTC1 TTC12
TTC13 TTC14 TTC16 TTC17 TTC19 TTC21A TTC21B TTC23 TTC23L TTC24 TTC27 TTC28 TTC29 TTC3 TTC31 TTC32 TTC33 TTC38 TTC39A TTC39B TTC39C TTC4 TTC5 TTC7A TTC7B
TTC8 TTC9B TTC9C TTF1 TTF2 TTI1 TTI2 TTK TTL TTLL1 TTLL11 TTLL12 TTLL13 TTLL3 TTLL4 TTLL5 TTLL6 TTLL7 TTLL9 TTPA TTPAL TTYH1 TTYH2 TTYH3 TUB
TUBA1A TUBA1B TUBA1C TUBA4A TUBA4B TUBA8 TUBB TUBB1 TUBB2A TUBB2B TUBB3 TUBB4A TUBB4B TUBB6 TUBD1 TUBE1 TUBG1 TUBG2 TUBGCP2 TUBGCP3 TUBGCP5 TUBGCP6 TUFM TUFT1 TULP1
TULP2 TULP3 TULP4 TUSC1 TUSC2 TUSC3 TUT1 TUT4 TUT7 TVP23B TVP23C TWF1 TWF2 TWIST1 TWNK TWSG1 TXLNA TXLNG TXN TXN2 TXNDC11 TXNDC12 TXNDC15 TXNDC16 TXNDC17
TXNDC5 TXNDC9 TXNIP TXNL1 TXNL4A TXNL4B TXNRD1 TXNRD2 TXNRD3 TYK2 TYMP TYMS TYRO3 TYROBP TYSND1 TYW1 TYW1B TYW2 TYW3 TYW5 TZMP1 U2AF1 U2AF1L4 U2AF2 U2SURP
UACA UAP1 UAP1L1 UBA1 UBA2 UBA3 UBA5 UBA52 UBA6 UBA7 UBAC1 UBAC2 UBALD1 UBALD2 UBAP1 UBAP1L UBAP2 UBAP2L UBASH3A UBASH3B UBB UBC UBE2A UBE2B UBE2C
UBE2D1 UBE2D2 UBE2D3 UBE2D4 UBE2E1 UBE2E2 UBE2E3 UBE2F UBE2F-SCLY UBE2G1 UBE2G2 UBE2H UBE2I UBE2J1 UBE2J2 UBE2K UBE2L3 UBE2L6 UBE2M UBE2N UBE2O UBE2Q1 UBE2Q2 UBE2R2 UBE2S
UBE2T UBE2V1 UBE2V2 UBE2W UBE2Z UBE3A UBE3B UBE3C UBE3D UBE4A UBE4B UBFD1 UBIAD1 UBL3 UBL4A UBL5 UBL7 UBLCP1 UBN1 UBN2 UBOX5 UBP1 UBQLN1 UBQLN2 UBQLN4
UBR1 UBR2 UBR3 UBR4 UBR5 UBR7 UBTD1 UBTF UBXN1 UBXN11 UBXN2A UBXN2B UBXN4 UBXN6 UBXN7 UBXN8 UCHL1 UCHL3 UCHL5 UCK1 UCKL1 UCP1 UCP2 UEVLD UFC1
UFD1 UFL1 UFM1 UFSP1 UFSP2 UGCG UGDH UGGT1 UGGT2 UGP2 UGT2A3 UGT2B4 UGT2B7 UGT3A2 UGT8 UHMK1 UHRF1 UHRF2 UIMC1 ULBP1 ULBP2 ULBP3 ULK1 ULK3 ULK4
UMAD1 UMODL1 UMPS UNC119 UNC119B UNC13A UNC13B UNC13D UNC45A UNC50 UNC5A UNC5B UNC5C UNC5D UNC79 UNC80 UNC93B1 UNG UNK UNKL UPF1 UPF2 UPF3A UPF3B UPK3B
UPK3BL1 UPP1 UPP2 UPRT UQCC1 UQCC2 UQCC3 UQCC4 UQCC5 UQCC6 UQCR10 UQCR11 UQCRB UQCRC1 UQCRC2 UQCRH UQCRQ URB1 URB2 URGCP URI1 URM1 UROD UROS USB1
USE1 USF1 USF2 USF3 USH1C USH1G USHBP1 USO1 USP1 USP11 USP12 USP13 USP14 USP15 USP16 USP17L24 USP18 USP19 USP2 USP20 USP21 USP22 USP24 USP25 USP27X
USP28 USP3 USP30 USP31 USP32 USP33 USP34 USP35 USP36 USP37 USP38 USP39 USP4 USP40 USP41P USP42 USP43 USP44 USP45 USP46 USP47 USP48 USP49 USP5 USP51
USP53 USP54 USP6NL USP7 USP8 USP9X USPL1 UST UTP11 UTP14A UTP15 UTP18 UTP20 UTP23 UTP25 UTP3 UTP4 UTP6 UTRN UTS2B UTS2R UTY UVRAG UVSSA UXS1
UXT VAC14 VAMP1 VAMP2 VAMP3 VAMP4 VAMP7 VAMP8 VANGL1 VANGL2 VAPA VAPB VARS1 VARS2 VASH1 VASH2 VASN VASP VAT1 VAT1L VAV1 VAV2 VAV3 VAX1 VAX2
VBP1 VCAN VCF1 VCF2 VCL VCP VCPIP1 VCPKMT VCX VDAC1 VDAC2 VDAC3 VDR VEGFA VEGFB VEPH1 VEZF1 VEZT VGF VGLL3 VGLL4 VHL VIL1 VILL VIM
VIPAS39 VIPR2 VIRMA VKORC1 VKORC1L1 VLDLR VMA12 VMA21 VMA22 VMAC VMP1 VNN2 VOPP1 VPREB1 VPREB3 VPS11 VPS13A VPS13B VPS13C VPS13D VPS16 VPS18 VPS25 VPS26A VPS26B
VPS26C VPS28 VPS29 VPS33A VPS33B VPS35 VPS35L VPS36 VPS37A VPS37B VPS37C VPS37D VPS39 VPS41 VPS45 VPS4A VPS4B VPS50 VPS51 VPS52 VPS53 VPS54 VPS72 VPS8 VPS9D1
VRK1 VRK2 VRK3 VRTN VSIG10 VSIG10L VSIG8 VSIR VSNL1 VSTM2A VSTM2B VTA1 VTCN1 VTI1A VTI1B VTN VWA1 VWA3A VWA3B VWA5A VWA5B2 VWA7 VWA8 VWC2L VWCE
VWDE VXN WAC WAPL WARS1 WARS2 WAS WASF1 WASF2 WASF3 WASHC2A WASHC2C WASHC3 WASHC4 WASHC5 WASL WBP1 WBP11 WBP1L WBP2 WBP2NL WBP4 WDCP WDFY1 WDFY2
WDFY3 WDFY4 WDHD1 WDPCP WDR1 WDR11 WDR12 WDR13 WDR17 WDR18 WDR19 WDR20 WDR24 WDR25 WDR26 WDR27 WDR3 WDR31 WDR33 WDR35 WDR36 WDR37 WDR38 WDR4 WDR41
WDR43 WDR44 WDR45 WDR45B WDR46 WDR47 WDR48 WDR49 WDR5 WDR53 WDR54 WDR55 WDR59 WDR5B WDR6 WDR62 WDR7 WDR70 WDR73 WDR74 WDR75 WDR76 WDR77 WDR81 WDR82
WDR83 WDR83OS WDR86 WDR87 WDR89 WDR90 WDR91 WDR93 WDR97 WDSUB1 WDTC1 WEE1 WFDC13 WFDC2 WFDC3 WFS1 WHAMM WHR1 WHRN WIF1 WIPF1 WIPF2 WIPI1 WIPI2 WIZ
WLS WNK1 WNK2 WNK3 WNT1 WNT10A WNT11 WNT2B WNT4 WNT5A WNT5B WNT7A WNT7B WNT9A WRAP53 WRAP73 WRN WRNIP1 WSB1 WSB2 WSCD2 WTAP WTIP WWC1 WWC2
WWC3 WWOX WWP1 WWP2 WWTR1 XAB2 XBP1 XG XIAP XIRP2 XKR4 XKR8 XKR9 XKRX XPA XPC XPNPEP1 XPNPEP3 XPO1 XPO4 XPO5 XPO6 XPO7 XPOT XPR1
XRCC1 XRCC2 XRCC3 XRCC4 XRCC5 XRCC6 XRN1 XRN2 XRRA1 XTBD1 XXYLT1 XYLB XYLT1 XYLT2 YAE1 YAF2 YAP1 YARS1 YARS2 YBEY YBX1 YBX2 YBX3 YDJC YEATS2
YEATS4 YES1 YIF1A YIF1B YIPF1 YIPF2 YIPF3 YIPF4 YIPF5 YIPF6 YIPF7 YJEFN3 YJU2 YJU2B YKT6 YLPM1 YME1L1 YOD1 YPEL1 YPEL2 YPEL3 YPEL5 YRDC YTHDC1 YTHDC2
YTHDF1 YTHDF2 YTHDF3 YWHAB YWHAE YWHAG YWHAH YWHAQ YWHAZ YY1 YY1AP1 ZACN ZAP70 ZAR1L ZBBX ZBED11 ZBED3 ZBED4 ZBED5 ZBED6 ZBED8 ZBED8L ZBP1 ZBTB1 ZBTB10
ZBTB11 ZBTB12 ZBTB14 ZBTB17 ZBTB18 ZBTB20 ZBTB21 ZBTB22 ZBTB24 ZBTB25 ZBTB26 ZBTB3 ZBTB32 ZBTB33 ZBTB34 ZBTB35 ZBTB37 ZBTB38 ZBTB39 ZBTB4 ZBTB40 ZBTB41 ZBTB42 ZBTB43 ZBTB44
ZBTB45 ZBTB46 ZBTB47 ZBTB48 ZBTB49 ZBTB5 ZBTB6 ZBTB7A ZBTB7B ZBTB8A ZBTB8B ZBTB9 ZC2HC1A ZC2HC1C ZC3H10 ZC3H11A ZC3H11D ZC3H12A ZC3H12C ZC3H12D ZC3H13 ZC3H14 ZC3H15 ZC3H18 ZC3H3
ZC3H4 ZC3H6 ZC3H7A ZC3H7B ZC3H8 ZC3HAV1 ZC3HAV1L ZC3HC1 ZC4H2 ZCCHC10 ZCCHC14 ZCCHC17 ZCCHC18 ZCCHC2 ZCCHC24 ZCCHC4 ZCCHC7 ZCCHC8 ZCCHC9 ZCRB1 ZCWPW1 ZCWPW2 ZDBF2 ZDHHC1 ZDHHC11
ZDHHC12 ZDHHC13 ZDHHC14 ZDHHC15 ZDHHC16 ZDHHC17 ZDHHC18 ZDHHC2 ZDHHC20 ZDHHC21 ZDHHC22 ZDHHC23 ZDHHC24 ZDHHC3 ZDHHC4 ZDHHC5 ZDHHC6 ZDHHC7 ZDHHC8 ZDHHC9 ZEB1 ZEB2 ZER1 ZFAND1 ZFAND2A
ZFAND2B ZFAND3 ZFAND4 ZFAND5 ZFAND6 ZFAT ZFC3H1 ZFHX2 ZFHX3 ZFHX4 ZFP1 ZFP14 ZFP2 ZFP28 ZFP3 ZFP30 ZFP36 ZFP36L1 ZFP36L2 ZFP37 ZFP41 ZFP62 ZFP64 ZFP69 ZFP69B
ZFP82 ZFP90 ZFP91 ZFP91-CNTF ZFPL1 ZFPM1 ZFPM2 ZFR ZFR2 ZFTA ZFTRAF1 ZFX ZFY ZFYVE1 ZFYVE16 ZFYVE19 ZFYVE21 ZFYVE26 ZFYVE27 ZFYVE28 ZFYVE9 ZG16B ZGPAT ZGRF1 ZHX1
ZHX1-C8orf76 ZHX2 ZHX3 ZIC1 ZIC2 ZIC4 ZIC5 ZIK1 ZIM2 ZKSCAN1 ZKSCAN2 ZKSCAN3 ZKSCAN4 ZKSCAN5 ZKSCAN7 ZKSCAN8 ZMAT1 ZMAT2 ZMAT3 ZMAT4 ZMAT5 ZMIZ1 ZMIZ2 ZMPSTE24 ZMYM1
ZMYM2 ZMYM3 ZMYM4 ZMYM5 ZMYM6 ZMYND10 ZMYND11 ZMYND12 ZMYND15 ZMYND19 ZMYND8 ZNF10 ZNF100 ZNF101 ZNF106 ZNF107 ZNF112 ZNF114 ZNF117 ZNF12 ZNF121 ZNF132 ZNF133 ZNF134 ZNF135
ZNF136 ZNF138 ZNF14 ZNF140 ZNF141 ZNF142 ZNF143 ZNF146 ZNF148 ZNF154 ZNF155 ZNF16 ZNF160 ZNF165 ZNF169 ZNF17 ZNF174 ZNF175 ZNF177 ZNF18 ZNF180 ZNF181 ZNF182 ZNF184 ZNF185
ZNF189 ZNF19 ZNF195 ZNF197 ZNF2 ZNF20 ZNF200 ZNF202 ZNF205 ZNF207 ZNF211 ZNF212 ZNF213 ZNF214 ZNF217 ZNF219 ZNF22 ZNF221 ZNF222 ZNF223 ZNF224 ZNF225 ZNF226 ZNF227 ZNF229
ZNF23 ZNF230 ZNF232 ZNF233 ZNF234 ZNF235 ZNF236 ZNF239 ZNF24 ZNF248 ZNF25 ZNF250 ZNF251 ZNF253 ZNF254 ZNF256 ZNF26 ZNF260 ZNF263 ZNF264 ZNF266 ZNF267 ZNF268 ZNF273 ZNF274
ZNF276 ZNF277 ZNF28 ZNF280A ZNF280B ZNF280C ZNF280D ZNF281 ZNF282 ZNF283 ZNF284 ZNF285 ZNF286A ZNF286B ZNF287 ZNF292 ZNF296 ZNF3 ZNF30 ZNF300 ZNF302 ZNF304 ZNF316 ZNF317 ZNF318
ZNF319 ZNF32 ZNF320 ZNF321P ZNF322 ZNF324 ZNF324B ZNF326 ZNF329 ZNF331 ZNF333 ZNF334 ZNF335 ZNF337 ZNF33A ZNF33B ZNF34 ZNF341 ZNF343 ZNF345 ZNF346 ZNF347 ZNF35 ZNF350 ZNF354A
ZNF354B ZNF354C ZNF362 ZNF366 ZNF367 ZNF37A ZNF382 ZNF383 ZNF384 ZNF385A ZNF385B ZNF385D ZNF391 ZNF394 ZNF395 ZNF396 ZNF397 ZNF398 ZNF407 ZNF408 ZNF41 ZNF410 ZNF414 ZNF415 ZNF416
ZNF417 ZNF418 ZNF419 ZNF420 ZNF425 ZNF426 ZNF428 ZNF429 ZNF43 ZNF430 ZNF431 ZNF432 ZNF433 ZNF436 ZNF438 ZNF439 ZNF44 ZNF440 ZNF441 ZNF442 ZNF443 ZNF444 ZNF445 ZNF446 ZNF449
ZNF45 ZNF451 ZNF454 ZNF460 ZNF461 ZNF462 ZNF467 ZNF468 ZNF470 ZNF471 ZNF473 ZNF474 ZNF48 ZNF480 ZNF483 ZNF484 ZNF485 ZNF486 ZNF487 ZNF488 ZNF490 ZNF491 ZNF492 ZNF493 ZNF496
ZNF497 ZNF500 ZNF501 ZNF502 ZNF503 ZNF506 ZNF507 ZNF510 ZNF511 ZNF511-PRAP1 ZNF512 ZNF512B ZNF513 ZNF514 ZNF516 ZNF517 ZNF518A ZNF518B ZNF519 ZNF521 ZNF524 ZNF525 ZNF526 ZNF527 ZNF528
ZNF529 ZNF530 ZNF532 ZNF536 ZNF540 ZNF543 ZNF544 ZNF546 ZNF547 ZNF548 ZNF549 ZNF550 ZNF551 ZNF552 ZNF554 ZNF555 ZNF556 ZNF557 ZNF558 ZNF559 ZNF560 ZNF561 ZNF562 ZNF563 ZNF564
ZNF565 ZNF566 ZNF567 ZNF568 ZNF569 ZNF57 ZNF570 ZNF571 ZNF572 ZNF573 ZNF574 ZNF575 ZNF576 ZNF577 ZNF578 ZNF579 ZNF580 ZNF581 ZNF582 ZNF583 ZNF584 ZNF585A ZNF585B ZNF586 ZNF587
ZNF587B ZNF589 ZNF592 ZNF593 ZNF594 ZNF596 ZNF597 ZNF598 ZNF599 ZNF600 ZNF605 ZNF606 ZNF607 ZNF608 ZNF609 ZNF610 ZNF611 ZNF613 ZNF614 ZNF615 ZNF616 ZNF619 ZNF620 ZNF621 ZNF622
ZNF623 ZNF624 ZNF625 ZNF625-ZNF20 ZNF626 ZNF627 ZNF628 ZNF629 ZNF630 ZNF638 ZNF639 ZNF641 ZNF644 ZNF646 ZNF649 ZNF652 ZNF653 ZNF654 ZNF655 ZNF658 ZNF66 ZNF660 ZNF664 ZNF665 ZNF667
ZNF668 ZNF669 ZNF670 ZNF670-ZNF695 ZNF671 ZNF672 ZNF674 ZNF675 ZNF677 ZNF678 ZNF680 ZNF681 ZNF682 ZNF684 ZNF687 ZNF688 ZNF689 ZNF69 ZNF691 ZNF692 ZNF695 ZNF696 ZNF697 ZNF699 ZNF7
ZNF70 ZNF700 ZNF701 ZNF703 ZNF704 ZNF705A ZNF706 ZNF707 ZNF708 ZNF709 ZNF71 ZNF710 ZNF711 ZNF713 ZNF714 ZNF717 ZNF718 ZNF721 ZNF724 ZNF726 ZNF732 ZNF736 ZNF737 ZNF738 ZNF74
ZNF740 ZNF746 ZNF747 ZNF749 ZNF750 ZNF75A ZNF75D ZNF76 ZNF761 ZNF763 ZNF764 ZNF765 ZNF766 ZNF768 ZNF77 ZNF770 ZNF771 ZNF772 ZNF773 ZNF774 ZNF775 ZNF776 ZNF778 ZNF780A ZNF780B
ZNF781 ZNF782 ZNF783 ZNF784 ZNF785 ZNF786 ZNF787 ZNF788P ZNF789 ZNF79 ZNF790 ZNF791 ZNF792 ZNF793 ZNF799 ZNF8 ZNF80 ZNF800 ZNF804A ZNF805 ZNF808 ZNF81 ZNF813 ZNF814 ZNF816
ZNF821 ZNF823 ZNF827 ZNF829 ZNF83 ZNF830 ZNF831 ZNF836 ZNF837 ZNF839 ZNF84 ZNF841 ZNF843 ZNF844 ZNF845 ZNF846 ZNF85 ZNF850 ZNF860 ZNF862 ZNF865 ZNF875 ZNF878 ZNF879 ZNF880
ZNF888 ZNF891 ZNF90 ZNF91 ZNF92 ZNF93 ZNF98 ZNFX1 ZNG1A ZNG1B ZNG1C ZNG1E ZNHIT1 ZNHIT2 ZNHIT3 ZNHIT6 ZNRD2 ZNRF1 ZNRF2 ZNRF3 ZP3 ZPBP ZPBP2 ZPR1 ZRANB2
ZRANB3 ZRSR2 ZSCAN1 ZSCAN10 ZSCAN12 ZSCAN16 ZSCAN18 ZSCAN2 ZSCAN20 ZSCAN21 ZSCAN22 ZSCAN23 ZSCAN25 ZSCAN26 ZSCAN29 ZSCAN30 ZSCAN31 ZSCAN32 ZSCAN5A ZSCAN9 ZSWIM1 ZSWIM2 ZSWIM3 ZSWIM4 ZSWIM5
ZSWIM6 ZSWIM7 ZSWIM8 ZSWIM9 ZUP1 ZW10 ZWILCH ZWINT ZXDC ZYG11A ZYG11B ZYX ZZEF1 ZZZ3
